Organism: Homo sapiens
Source: Harmonizome dataset WikiPathways Pathways 2014
Set type: pathway

Genes (83):
- AKT1 (AKT serine/threonine kinase 1)
- AKT2 (AKT serine/threonine kinase 2)
- AKT3 (AKT serine/threonine kinase 3)
- ARAF (A-Raf proto-oncogene, serine/threonine kinase)
- ATM (ATM serine/threonine kinase)
- BRAF (B-Raf proto-oncogene, serine/threonine kinase)
- BRCA1 (BRCA1 DNA repair associated)
- BRCA2 (BRCA2 DNA repair associated)
- CBL (Cbl proto-oncogene)
- CCND1 (cyclin D1)
- CCND2 (cyclin D2)
- CCNE1 (cyclin E1)
- CDK2 (cyclin dependent kinase 2)
- CDK4 (cyclin dependent kinase 4)
- CDK6 (cyclin dependent kinase 6)
- CDKN1A (cyclin dependent kinase inhibitor 1A)
- CDKN1B (cyclin dependent kinase inhibitor 1B)
- CDKN2A (cyclin dependent kinase inhibitor 2A)
- CDKN2B (cyclin dependent kinase inhibitor 2B)
- CDKN2C (cyclin dependent kinase inhibitor 2C)
- E2F1 (E2F transcription factor 1)
- EGFR (epidermal growth factor receptor)
- EP300 (EP300 lysine acetyltransferase)
- ERBB2 (erb-b2 receptor tyrosine kinase 2)
- ERBB3 (erb-b2 receptor tyrosine kinase 3)
- ERRFI1 (ERBB receptor feedback inhibitor 1)
- FGFR1 (fibroblast growth factor receptor 1)
- FGFR2 (fibroblast growth factor receptor 2)
- FOXO1 (forkhead box O1)
- FOXO3 (forkhead box O3)
- FOXO4 (forkhead box O4)
- GAB1 (GRB2 associated binding protein 1)
- GRB2 (growth factor receptor bound protein 2)
- HRAS (HRas proto-oncogene, GTPase)
- IGF1R (insulin like growth factor 1 receptor)
- IRS1 (insulin receptor substrate 1)
- KRAS (KRas proto-oncogene, GTPase)
- LOC100996792 (dual specificity mitogen-activated protein kinase kinase 3 pseudogene)
- MAP2K1 (mitogen-activated protein kinase kinase 1)
- MAP2K2 (mitogen-activated protein kinase kinase 2)
- MAP2K3 (mitogen-activated protein kinase kinase 3)
- MAP2K4 (mitogen-activated protein kinase kinase 4)
- MAP2K5 (mitogen-activated protein kinase kinase 5)
- MAP2K6 (mitogen-activated protein kinase kinase 6)
- MAP2K7 (mitogen-activated protein kinase kinase 7)
- MAPK1 (mitogen-activated protein kinase 1)
- MAPK3 (mitogen-activated protein kinase 3)
- MDM2 (MDM2 proto-oncogene)
- MDM4 (MDM4 regulator of p53)
- MET (MET proto-oncogene, receptor tyrosine kinase)
- MSH6 (mutS homolog 6)
- NF1 (neurofibromin 1)
- NRAS (NRAS proto-oncogene, GTPase)
- PDGFRA (platelet derived growth factor receptor alpha)
- PDGFRB (platelet derived growth factor receptor beta)
- PDPK1 (3-phosphoinositide dependent protein kinase 1)
- PIK3C2A (phosphatidylinositol-4-phosphate 3-kinase catalytic subunit type 2 alpha)
- PIK3C2B (phosphatidylinositol-4-phosphate 3-kinase catalytic subunit type 2 beta)
- PIK3C2G (phosphatidylinositol-4-phosphate 3-kinase catalytic subunit type 2 gamma)
- PIK3CA (phosphatidylinositol-4,5-bisphosphate 3-kinase catalytic subunit alpha)
- PIK3CB (phosphatidylinositol-4,5-bisphosphate 3-kinase catalytic subunit beta)
- PIK3CD (phosphatidylinositol-4,5-bisphosphate 3-kinase catalytic subunit delta)
- PIK3CG (phosphatidylinositol-4,5-bisphosphate 3-kinase catalytic subunit gamma)
- PIK3R1 (phosphoinositide-3-kinase regulatory subunit 1)
- PIK3R2 (phosphoinositide-3-kinase regulatory subunit 2)
- PLCG1 (phospholipase C gamma 1)
- PLCG2 (phospholipase C gamma 2)
- PRKCA (protein kinase C alpha)
- PRKCB (protein kinase C beta)
- PRKCD (protein kinase C delta)
- PRKCG (protein kinase C gamma)
- PRKCH (protein kinase C eta)
- PRKCI (protein kinase C iota)
- PRKCQ (protein kinase C theta)
- PRKCZ (protein kinase C zeta)
- PTEN (phosphatase and tensin homolog)
- RAF1 (Raf-1 proto-oncogene, serine/threonine kinase)
- RB1 (RB transcriptional corepressor 1)
- SPRY2 (sprouty RTK signaling antagonist 2)
- SRC (SRC proto-oncogene, non-receptor tyrosine kinase)
- TP53 (tumor protein p53)
- TSC1 (TSC complex subunit 1)
- TSC2 (TSC complex subunit 2)

Gene set: Signaling Pathways in Glioblastoma(Homo sapiens)
Link: http://www.wikipathways.org/instance/WP2261_r81197
